GO term: acyl-CoA metabolic process
Species: Caenorhabditis elegans
Database: Gene Ontology annotations
Description: The chemical reactions and pathways involving acyl-CoA, any derivative of coenzyme A in which the sulfhydryl group is in thiolester linkage with an acyl group.
Identifier: GO:0006637
Synonyms: acyl-CoA metabolism
Parent terms: is a nucleoside phosphate metabolic process; is a sulfur compound metabolic process; is a purine-containing compound metabolic process
Child terms with annotated genes: acetyl-CoA metabolic process (12); succinyl-CoA metabolic process (2); fatty-acyl-CoA metabolic process (6); L-methylmalonyl-CoA metabolic process (1); acyl-CoA biosynthetic process (11); malonyl-CoA metabolic process (3)
Aspect: biological process
Evidence codes: IBA biological aspect of ancestor; IEA electronic annotation; IMP mutant phenotype

Genes annotated directly (5):
- daf-22 (Non-specific lipid-transfer protein-like 2): involved in, IMP (occurs in intestine) PMID:19496754
- dhs-28 (Ketoreductase domain-containing protein): involved in, IMP (occurs in intestine) PMID:19496754
- F57F4.1 (HotDog ACOT-type domain-containing protein): involved in, IBA
- T07D3.9 (HotDog ACOT-type domain-containing protein): involved in, IBA
- T22B7.7 (HotDog ACOT-type domain-containing protein): involved in, IBA

Genes annotated directly: involved in, IEA; IBA (10):
- C17C3.3 (Acyl-coenzyme A thioesterase 8)
- C31H5.6 (BAAT/Acyl-CoA thioester hydrolase C-terminal domain-containing protein;BAAT/acyl-CoA thioester hydrolase protein)
- W03D8.8 (BAAT/acyl-CoA thioester hydrolase protein)
- D2021.4 (Acyl-CoA thioesterase-like C-terminal domain-containing protein;HotDog ACOT-type domain-containing protein)
- F25E2.3 (Acyl-CoA thioesterase II)
- K05B2.4 (Acyl-coenzyme A thioesterase 1-like)
- C37H5.13 (Acetyltransferase;Acyl-coenzyme A thioesterase 8;RRM_2 domain-containing protein)
- Y87G2A.2 (Acyl-coenzyme A thioesterase 8)
- T05E7.1 (BAAT_C domain-containing protein)
- C17C3.1 (Acyl-coenzyme A thioesterase 8)

Further genes annotated to more specific terms (23):
- acly-1 (putative ATP-citrate synthase)
- acly-2 (ATP-citrate synthase)
- acs-17 (long-chain-fatty-acid--CoA ligase)
- acs-19 (Acetyl-coenzyme A synthetase)
- acs-4 (long-chain-fatty-acid--CoA ligase)
- dlat-1 (Dihydrolipoyllysine-residue acetyltransferase component of pyruvate dehydrogenase complex, mitochondrial)
- dlat-2 (2-oxoacid dehydrogenase acyltransferase catalytic domain-containing protein)
- F32D8.13 (Phosphomevalonate kinase)
- F54D5.7 (putative glutaryl-CoA dehydrogenase, mitochondrial)
- fard-1 (Fatty acyl-CoA reductase)
- fitm-2 (Acyl-coenzyme A diphosphatase FITM2)
- hmgs-1 (Hydroxymethylglutaryl-CoA synthase)
- mce-1 (Methylmalonyl-CoA epimerase, mitochondrial)
- mlcd-1 (Malonyl-CoA decarboxylase, mitochondrial)
- mmcm-1 (putative methylmalonyl-CoA mutase, mitochondrial)
- mvk-1 (GHMP kinase C-terminal domain-containing protein)
- pdha-1 (Pyruvate dehydrogenase E1 component subunit alpha;putative pyruvate dehydrogenase E1 component subunit alpha, mitochondrial)
- pdhb-1 (Pyruvate dehydrogenase E1 component subunit beta, mitochondrial)
- pod-2 (acetyl-CoA carboxylase;biotin carboxylase)
- suca-1 (Succinate--CoA ligase)
- sucg-1 (Succinate--CoA ligase)
- T28F3.5 (acetyl-CoA carboxylase)
- Y48B6A.13 (Diphosphomevalonate decarboxylase)
